# hereditary nonpolyposis colorectal cancer type 5

Organism: Saccharomyces cerevisiae S288C
Source: Alliance of Genome Resources disease annotations
Evidence codes: IEA electronic annotation

A Lynch syndrome that has material basis in heterozygous mutation in the MSH6 gene on chromosome 2p16.

Associated genes (1):
- MSH6 (mismatch repair ATPase MSH6): implicated via orthology, IEA based on MSH6 (Hsa), Msh6 (Rno)

Identifier: DOID:0070272
Synonyms: hereditary nonpolyposis colon cancer type 5; HNPCC5; Lynch syndrome 5
Parent terms: is a Lynch syndrome
